Cystocele
Homo sapiens, Rat Genome Database disease ontology annotations

A HERNIA-like condition in which the weakened pelvic muscles cause the URINARY BLADDER to drop from its normal position. Fallen urinary bladder is more common in females with the bladder dropping into the VAGINA and less common in males with the bladder dropping into the SCROTUM.

Identifier: DOID:9005096
Synonyms: Fallen Urinary Bladder; Urinary Bladder Prolapse
Parent terms: is a bladder disease; is a Pelvic Organ Prolapse
Evidence codes: IAGP association of genotype and phenotype

Genes annotated directly (3):
- COL1A2 (collagen type I alpha 2 chain): IAGP from ClinVar PMID:25741868
- COL1A1 (collagen type I alpha 1 chain): IAGP from ClinVar PMID:25741868
- EFEMP1 (EGF-like fibulin extracellular matrix protein 1): IAGP from ClinVar PMID:28492532
